Organism: Mus musculus
Source: Enrichr library MGI Mammalian Phenotype 2017
Set type: genes associated with a phenotype

Genes (48):
- Jmjd6 (jumonji domain containing 6)
- Ikzf1 (IKAROS family zinc finger 1)
- Hgf (hepatocyte growth factor)
- Sp3 (trans-acting transcription factor 3)
- Arid3a (AT-rich interaction domain 3A)
- Ern1 (endoplasmic reticulum to nucleus signalling 1)
- Lhx2 (LIM homeobox protein 2)
- Arf6 (ARF GTPase 6)
- Jarid2 (jumonji and AT-rich interaction domain containing 2)
- Mycn (Mycn proto-oncogene, bHLH transcription factor)
- Kmt2a (lysine (K)-specific methyltransferase 2A)
- Sptbn1 (spectrin beta, non-erythrocytic 1)
- Sox17 (SRY (sex determining region Y)-box 17)
- Wt1 (WT1 transcription factor)
- Ybx1 (Y box protein 1)
- Runx2 (runt related transcription factor 2)
- Gata1 (GATA binding protein 1)
- Hlx (H2.0-like homeobox)
- Trp53 (transformation related protein 53)
- Lig1 (ligase I, DNA, ATP-dependent)
- Kras (Kras proto-oncogene, GTPase)
- Kat6a (K(lysine) acetyltransferase 6A)
- Slc20a1 (solute carrier family 20, member 1)
- Lsr (lipolysis stimulated lipoprotein receptor)
- Pbx1 (pre B cell leukemia homeobox 1)
- Cdh5 (cadherin 5)
- Nf1 (neurofibromin 1)
- Bag1 (BCL2-associated athanogene 1)
- Xbp1 (X-box binding protein 1)
- Tsc2 (TSC complex subunit 2)
- Socs3 (suppressor of cytokine signaling 3)
- Spen (spen family transcription repressor)
- Rps27l (ribosomal protein S27-like)
- Hbb-b1 (hemoglobin, beta adult major chain)
- Tsc1 (TSC complex subunit 1)
- Epor (erythropoietin receptor)
- Tcea1 (transcription elongation factor A (SII) 1)
- Kitl (kit ligand)
- Tacc3 (transforming, acidic coiled-coil containing protein 3)
- Cthrc1 (collagen triple helix repeat containing 1)
- Raf1 (Raf1 proto-oncogene, serine/threonine kinase)
- Tnip1 (TNFAIP3 interacting protein 1)
- Rela (Rela proto-oncogene, NFKB subunit)
- Meis1 (Meis homeobox 1)
- Mbtd1 (mbt domain containing 1)
- Rdh10 (retinol dehydrogenase 10 (all-trans))
- Gata2 (GATA binding protein 2)
- Eif6 (eukaryotic translation initiation factor 6)

Gene set: MP:0000600 liver hypoplasia
